GO term: protein localization to plasma membrane raft
Species: Rattus norvegicus
Database: Gene Ontology annotations
Description: A process in which a protein is transported to, or maintained in, a location within a plasma membrane raft.
Identifier: GO:0044860
Parent terms: is a protein localization to membrane raft; is a protein localization to cell periphery
Child terms with annotated genes: protein transport into plasma membrane raft (3)
Aspect: biological process
Evidence codes: IDA direct assay; ISO sequence orthology

Genes annotated directly (5):
- Cav1 (caveolin 1): involved in, ISO
- Flot2 (flotillin 2): involved in, ISO
- L1cam (L1 cell adhesion molecule): involved in, IDA PMID:27027721
- Myadm (myeloid-associated differentiation marker): involved in, ISO
- Negr1 (neuronal growth regulator 1): acts upstream of or within, ISO

Further genes annotated to more specific terms (3):
Umod, Tsc2, Clip1
